Organism: Xenopus laevis
Source: Gene Ontology annotations
Aspect: molecular function
Evidence codes: IEA electronic annotation

Genes annotated directly (2):
- gusb.S (glucuronidase beta S homeolog): enables, IEA
- gusb.L (glucuronidase beta L homeolog): enables, IEA

GO term: beta-glucuronidase activity
Catalysis of the reaction: a beta-D-glucuronoside + H2O = an alcohol + D-glucuronate.
Identifier: GO:0004566
Parent terms: is a glucuronidase activity
